# Slitrk4

Organism: Mus musculus
Source: miEAA, miRTarBase mature

microRNAs (2):
mmu-let-7b-5p, mmu-miR-340-5p
